Organism: Homo sapiens
Source: DoRothEA
Confidence scale: A (highest, curated) to E (lowest, predicted from motifs or co-expression)

Confidence C, negative mode of regulation (44):
- ANKRD11 (ankyrin repeat domain 11)
- BANP (BTG3 associated nuclear protein)
- CELSR3 (cadherin EGF LAG seven-pass G-type receptor 3)
- DAZAP1 (DAZ associated protein 1)
- DIDO1 (death inducer-obliterator 1)
- DPP9 (dipeptidyl peptidase 9)
- E4F1 (E4F transcription factor 1)
- EXOC7 (exocyst complex component 7)
- FOXK2 (forkhead box K2)
- HOOK2 (hook microtubule tethering protein 2)
- IFT140 (intraflagellar transport 140)
- ITGAE (integrin subunit alpha E)
- KDM4B (lysine demethylase 4B)
- KMT2B (lysine methyltransferase 2B)
- LTO1 (LTO1 maturation factor of ABCE1)
- MAFK (MAF bZIP transcription factor K)
- MC1R (melanocortin 1 receptor)
- NELFA (negative elongation factor complex member A)
- NELFCD (negative elongation factor complex member C/D)
- NLRC5 (NLR family CARD domain containing 5)
- PGS1 (phosphatidylglycerophosphate synthase 1)
- PNPLA6 (patatin like domain 6, lysophospholipase)
- PPP1R37 (protein phosphatase 1 regulatory subunit 37)
- PRPF31 (pre-mRNA processing factor 31)
- PSMG4 (proteasome assembly chaperone 4)
- RBM14 (RNA binding motif protein 14)
- RGS12 (regulator of G protein signaling 12)
- RSAD1 (radical S-adenosyl methionine domain containing 1)
- SECISBP2 (SECIS binding protein 2)
- SETDB1 (SET domain bifurcated histone lysine methyltransferase 1)
- SF3A2 (splicing factor 3a subunit 2)
- SRCAP (Snf2 related CREBBP activator protein)
- SRSF7 (serine and arginine rich splicing factor 7)
- TCF25 (TCF25 ribosome quality control complex subunit)
- THADA (THADA armadillo repeat containing)
- THOP1 (thimet oligopeptidase 1)
- TRIM41 (tripartite motif containing 41)
- TTLL4 (tubulin tyrosine ligase like 4)
- UQCC1 (ubiquinol-cytochrome c reductase complex assembly factor 1)
- USP4 (ubiquitin specific peptidase 4)
- WRNIP1 (WRN helicase interacting protein 1)
- ZDHHC7 (zDHHC palmitoyltransferase 7)
- ZNF263 (zinc finger protein 263)
- ZZEF1 (zinc finger ZZ-type and EF-hand domain containing 1)

Transcription factor: MBD1 (methyl-CpG binding domain protein 1)
